# NON RARE IN EUROPE: Pseudoarylsulfatase A deficiency ORPHA:751

Organism: Homo sapiens
Source: Enrichr library Orphanet Augmented 2021
Set type: genes associated with a disease
Resource: http://www.orphadata.org/

Genes (101):
- ABTB1 (ankyrin repeat and BTB domain containing 1)
- AMDHD2 (amidohydrolase domain containing 2)
- AP5Z1 (adaptor related protein complex 5 subunit zeta 1)
- ARAP1 (ArfGAP with RhoGAP domain, ankyrin repeat and PH domain 1)
- ARHGEF1 (Rho guanine nucleotide exchange factor 1)
- ARID5A (AT-rich interaction domain 5A)
- ARRDC1 (arrestin domain containing 1)
- ARSA (arylsulfatase A)
- CAMTA2 (calmodulin binding transcription activator 2)
- CCM2 (CCM2 scaffold protein)
- CHMP6 (charged multivesicular body protein 6)
- CIMAP1B (ciliary microtubule associated protein 1B)
- CLCN7 (Cl-/H+ antiporter 7)
- CNPPD1 (cyclin Pas1/PHO80 domain containing 1)
- COPE (coat protein complex I subunit epsilon)
- CPTP (ceramide-1-phosphate transfer protein)
- CTDSP1 (CTD small phosphatase 1)
- CTSD (cathepsin D)
- CYBC1 (cytochrome b-245 chaperone 1)
- DGKQ (diacylglycerol kinase theta)
- DNAJC4 (DnaJ heat shock protein family (Hsp40) member C4)
- DPP7 (dipeptidyl peptidase 7)
- EML3 (EMAP like 3)
- FBRS (fibrosin)
- FBXL9P (F-box and leucine rich repeat protein 9, pseudogene)
- FBXW5 (F-box and WD repeat domain containing 5)
- FHIP2B (FHF complex subunit HOOK interacting protein 2B)
- FURIN (furin, paired basic amino acid cleaving enzyme)
- GAK (cyclin G associated kinase)
- GNPTG (N-acetylglucosamine-1-phosphate transferase subunit gamma)
- GPAA1 (glycosylphosphatidylinositol anchor attachment 1)
- GPR108 (G protein-coupled receptor 108)
- GRN (granulin precursor)
- HDAC10 (histone deacetylase 10)
- HPS1 (HPS1 biogenesis of lysosomal organelles complex 3 subunit 1)
- IDUA (alpha-L-iduronidase)
- IKBKG (inhibitor of nuclear factor kappa B kinase regulatory subunit gamma)
- JOSD2 (Josephin domain containing 2)
- LMF2 (lipase maturation factor 2)
- LRCH4 (leucine rich repeats and calponin homology domain containing 4)
- LRP10 (LDL receptor related protein 10)
- MAN2B1 (mannosidase alpha class 2B member 1)
- MAN2B2 (mannosidase alpha class 2B member 2)
- MAP3K11 (mitogen-activated protein kinase kinase kinase 11)
- MED15 (mediator complex subunit 15)
- MED16 (mediator complex subunit 16)
- MGAT1 (alpha-1,3-mannosyl-glycoprotein 2-beta-N-acetylglucosaminyltransferase)
- MOB2 (MOB kinase activator 2)
- NAPA (NSF attachment protein alpha)
- NR1H2 (nuclear receptor subfamily 1 group H member 2)
- NUCB1 (nucleobindin 1)
- PARP10 (poly(ADP-ribose) polymerase family member 10)
- PGAP6 (post-GPI attachment to proteins 6)
- PGLS (6-phosphogluconolactonase)
- PNPLA2 (patatin like domain 2, triacylglycerol lipase)
- PNPLA6 (patatin like domain 6, lysophospholipase)
- R3HDM4 (R3H domain containing 4)
- RAB11B (RAB11B, member RAS oncogene family)
- RAB4B (RAB4B, member RAS oncogene family)
- RABAC1 (Rab acceptor 1)
- RBCK1 (RANBP2-type and C3HC4-type zinc finger containing 1)
- RFNG (RFNG O-fucosylpeptide 3-beta-N-acetylglucosaminyltransferase)
- RHOT2 (ras homolog family member T2)
- RNASEK (ribonuclease K)
- RNH1 (ribonuclease/angiogenin inhibitor 1)
- RNPEPL1 (arginyl aminopeptidase like 1)
- SCAMP2 (secretory carrier membrane protein 2)
- SDF4 (stromal cell derived factor 4)
- SELENOO (selenoprotein O)
- SGSM3 (small G protein signaling modulator 3)
- SHARPIN (SHANK associated RH domain interactor)
- SHKBP1 (SH3KBP1 binding protein 1)
- SIPA1 (signal-induced proliferation-associated 1)
- SLC38A10 (solute carrier family 38 member 10)
- SLC66A2 (solute carrier family 66 member 2)
- SLC67A1 (solute carrier family 67 member 1)
- SLC75A1 (solute carrier family 75 member 1)
- SMPD1 (sphingomyelin phosphodiesterase 1)
- SPSB3 (splA/ryanodine receptor domain and SOCS box containing 3)
- STARD3 (StAR related lipid transfer domain containing 3)
- STX4 (syntaxin 4)
- SUN2 (Sad1 and UNC84 domain containing 2)
- TBC1D10A (TBC1 domain family member 10A)
- TBC1D17 (TBC1 domain family member 17)
- TCIRG1 (T cell immune regulator 1, ATPase H+ transporting V0 subunit a3)
- TECPR1 (tectonin beta-propeller repeat containing 1)
- TMEM175 (transmembrane protein 175)
- TMEM259 (transmembrane protein 259)
- TMUB2 (transmembrane and ubiquitin like domain containing 2)
- TOM1 (target of myb1 membrane trafficking protein)
- TP53I13 (tumor protein p53 inducible protein 13)
- TRABD (TraB domain containing)
- TRADD (TNFRSF1A associated via death domain)
- TSC22D4 (TSC22 domain family member 4)
- TWF2 (twinfilin actin binding protein 2)
- TYK2 (tyrosine kinase 2)
- VPS28 (VPS28 subunit of ESCRT-I)
- VPS9D1 (VPS9 domain containing 1)
- YJU2B (YJU2 splicing factor homolog B)
- ZNF524 (zinc finger protein 524)
- ZYX (zyxin)
